Organism: Homo sapiens
Source: miEAA, miRWalk GO mature

microRNAs (25):
hsa-let-7b-5p, hsa-let-7d, hsa-miR-1-3p, hsa-miR-124-3p, hsa-miR-149-5p, hsa-miR-155-5p, hsa-miR-16-5p, hsa-miR-193b-3p, hsa-miR-196a-5p, hsa-miR-200c-3p, hsa-miR-20a-5p, hsa-miR-221-3p, hsa-miR-222-3p, hsa-miR-23a-3p, hsa-miR-23b-3p, hsa-miR-26b-5p, hsa-miR-31-5p, hsa-miR-324-5p, hsa-miR-331-3p, hsa-miR-378a-3p, hsa-miR-484, hsa-miR-615-3p, hsa-miR-7-5p, hsa-miR-92a-3p, hsa-miR-92b-3p

microRNA set: GO0007195 adenylate cyclase inhibiting dopamine receptor signaling pathway
